Tetraspanin, conserved site
Homo sapiens, Harmonizome dataset InterPro Predicted Protein Domain Annotations

Link: https://www.ebi.ac.uk/interpro/entry/IPR018503
Set type: protein domain
Association: protein-protein domain associations by sequence similarity to domain signatures
Measurement: association by computational motif search

Genes (21):
TSPAN5, CD151, TSPAN6, CD9, CD37, TSPAN18, TSPAN7, TSPAN9, TSPAN1, TSPAN12, TSPAN3, CD81, TSPAN14, TSPAN2, CD82, TSPAN8, CD63, TSPAN10, TSPAN4, TSPAN17, CD53
